Organism: Homo sapiens
Source: Enrichr library Virus-Host PPI P-HIPSTer 2020
Set type: human proteins that interact, or are predicted to interact, with a virus or viral protein
Resource: http://phipster.org/

Genes (21):
STAT1 FN1 VCAM1 SRC ESR1 HSPA4 YWHAG APP VHL ELAVL1 ARHGEF4 GRB2 BAG3 YWHAZ YWHAQ STAT3 YWHAB EP300 YWHAE SFN YWHAH

Gene list: Hepatitis C virus (isolate 6a33) putative NS2 protein
